# regulation of cargo loading into COPII-coated vesicle

Organism: Bos taurus
Source: Gene Ontology annotations
Aspect: biological process
Evidence codes: IEA electronic annotation

Any process that modulates the frequency, rate or extent of cargo loading into COPII-coated vesicle.

Genes annotated directly (1):
- TMED2 (transmembrane p24 trafficking protein 2): involved in, IEA

Further genes annotated to more specific terms (1):
- INSIG1 (insulin induced gene 1)

Identifier: GO:1901301
Synonyms: regulation of cargo loading into COPII vesicle; regulation of cargo selection into COPII-coated vesicle
Parent terms: is a regulation of intracellular transport
Regulates: regulates COPII-coated vesicle cargo loading
Child terms with annotated genes: negative regulation of cargo loading into COPII-coated vesicle (1)
